Organism: Homo sapiens
Source: Human Phenotype Ontology gene annotations

Genes with this phenotype in their diseases (1):
- VCL (vinculin): hypertrophic cardiomyopathy 15 (OMIM:613255, 1/1)

Phenotype: Hyperdynamic left ventricular ejection fraction
An abnormally increased ejection fraction of the left ventricle, usually defined as a left ventricular ejection fraction greater than 70 percent.
Identifier: HP:0034313
Parent terms: is a Abnormal left ventricular ejection fraction
